Relations of Homo sapiens PGAP4 in curated interaction databases, through Pathway Commons

PGAP4 interacts with ACKR2 (BioGRID) [PMID 33961781]; ADORA2B (BioGRID) [PMID 33961781]; AQP3 (BioGRID) [PMID 33961781]; ARMC6 (BioGRID) [PMID 33961781]; B3GNT2 (IntAct/BioGRID) [PMID 21988832]; BSCL2 (BioGRID) [PMID 33961781]; CMTM5 (BioGRID) [PMID 33961781]; ERGIC3 (BioGRID) [PMID 26186194]; FA2H (BioGRID) [PMID 33961781]; FBXO7 (BioGRID) [PMID 27503909]; GOLPH3 (BioGRID) [PMID 34473204]; GOLPH3L (BioGRID) [PMID 34473204]; GP9 (BioGRID) [PMID 33961781]; GPR55 (BioGRID) [PMID 33961781]; HCST (BioGRID) [PMID 33961781]; HLA-B (BioGRID) [PMID 33961781]; HLA-C (BioGRID) [PMID 33961781]; HLA-DPA1 (BioGRID) [PMID 26186194]; HLA-DQA1 (BioGRID) [PMID 26186194, 33961781]; KCNK1 (BioGRID) [PMID 33961781]; KIR2DS2 (BioGRID) [PMID 26186194]; LPAR1 (BioGRID) [PMID 26186194, 33961781]; NIPAL1 (BioGRID) [PMID 33961781]; OPRL1 (BioGRID) [PMID 33961781]; P2RX4 (BioGRID) [PMID 26186194].
PGAP4 interacts with P2RY2 (BioGRID) [PMID 33961781]; PEX19 (BioGRID) [PMID 26186194]; PIGN (BioGRID) [PMID 33961781]; POMK (BioGRID) [PMID 26186194]; PTAFR (BioGRID) [PMID 33961781]; PTPRO (BioGRID) [PMID 27432908]; RTN3 (BioGRID) [PMID 33961781]; SHISAL1 (BioGRID) [PMID 33961781]; SLC15A3 (IntAct/BioGRID) [PMID 30833792]; SLC1A1 (BioGRID) [PMID 33961781]; SLC39A12 (IntAct/BioGRID) [PMID 28514442]; SLC39A4 (BioGRID) [PMID 26186194, 33961781]; SLC39A5 (IntAct/BioGRID) [PMID 28514442, 33961781]; SPPL2B (BioGRID) [PMID 33961781]; TGOLN2 (BioGRID) [PMID 35696571]; TMED10 (BioGRID) [PMID 33961781]; TMEM59 (BioGRID) [PMID 33961781]; TSPAN15 (BioGRID) [PMID 33961781]; TSPAN3 (BioGRID) [PMID 33961781]; TSPAN8 (BioGRID) [PMID 33961781]; TTYH1 (BioGRID) [PMID 33961781]; TYROBP (BioGRID) [PMID 33961781]; UGT1A7 (BioGRID) [PMID 33961781]; VIPR2 (IntAct/BioGRID) [PMID 28514442, 33961781].